Transcription factor: ZBTB18 (zinc finger and BTB domain containing 18)
Species: Homo sapiens
Database: ChEA3 tissue library, brain
Content: genes co-expressed with the factor in samples of this tissue

Co-expressed genes (300):
GABRA6, NPTX1, CBLN3, SH3GL2, NXPH3, CAMKK2, SPTB, GRM4, GABRD, RNF112, GRIN2C, KCND2, GRAMD1B, CHGB, PRR35, SPOCK2, TMEM151B, CPLX2, GAS7, TIAM1, KCNK1, DAB2IP, CHN2, KLF9, DIRAS2,
FAT2, KIAA0513, CBX7, CALN1, SLC12A5, IQSEC3, ATP6V1G2, SNAP91, PPFIA4, HTR5A, SLC8A2, WSCD2, IL16, KCNC1, SPHKAP, KCNJ9, PHYHIP, TEF, ATP2B2, SEMA3G, LCN8, FAM131B, PVALB, NDRG4, SPTBN2,
SNAP25, KCTD2, CDH22, ABLIM1, GABBR1, AVPR2, KCNC3, SYNGR1, ALDOC, GRM1, KCNK9, FSTL5, PLCXD3, NFIX, RASGRF1, ADAM11, ATP1A1, TLE2, SPOCK1, MCF2L, STX1B, TNXB, CA10, DOC2B, DLG4,
ADAM22, THRA, ENO2, GNG13, PPP2R5B, CDK5R1, CLSTN3, RAP1GAP2, GOLGA7B, CPE, MEF2D, ITPR1, NRXN2, SLC22A31, MDGA1, DAO, RP5-1187M17.10, TLE5, PTK2B, SLC6A17, NDRG2, CADM3, SHISA8, DNM3, RAB37,
HPCAL4, CAMK2B, PPP3R1, SCN2B, MAPK8IP3, SYT2, TUBB4A, SLC6A7, SCAMP5, CLSTN1, STXBP1, OPCML, CKMT1B, SCN1B, ARHGEF25, NIPAL3, MYT1L, ABTB1, GABRA1, ATP1A3, NMNAT2, AP002530.2, TMEM63C, PCP2, MTSS2,
EEF1A2, CNTNAP1, PSD3, CRTAM, MADD, KLC2, FAIM2, TMCC2, CAMK4, SKI, JPH4, PLK5, PACSIN1, PRNP, SLC6A1, PDE1A, PKD1, SIRPA, CRTC1, FBXO41, NR1D2, ZFYVE28, AC072052.7, KRT31, IQSEC2,
BSN, GABRG2, APBB1, SYP, SYN2, PPP1R16B, MTCL2, SYT4, ANKH, MTCL1, RELN, CLCN4, NRN1, PPP2R2C, CLVS2, MICAL2, CRY2, TSPAN9, ITM2B, PLCH2, KNDC1, PPM1H, CAMTA2, DLGAP1, AGAP2,
NAP1L2, DNM1, TMEM178A, ATP2B3, GABARAPL1, CRHR1, HID1, NR1D1, CNTN1, MINK1, PRKCE, GPR162, LMAN1L, SRCIN1, ADCY1, MTURN, GRK2, CHRD, SHANK1, PRRT2, HR, SLC17A7, NAPB, ARHGEF33, PRKCZ,
CA4, NCDN, GNAO1, RPH3A, GALNT17, UNC5A, CRYM, CSDC2, ZP2, TPPP, PDZD4, TRMT9B, NDRG3, DNAJB2, PITPNM3, NEURL1, GPR158, NRIP2, TOM1L2, NISCH, OGDHL, PPP3CB, RTN1, ST8SIA5, ZBTB4,
PSD2, MICU3, COBL, SHISA6, DISP2, IQSEC1, SYBU, CADPS2, HLF, BRSK1, CTSF, SPPL2C, JADE2, RBFOX3, SCRN1, ATP2A2, KCTD8, KIF1A, FLT3, KCNA2, LYNX1, PI4KA, TSPYL4, RAB26, DIRAS1,
PIP5K1C, PPP1R9B, DGKG, TPCN1, ABLIM3, SCN4B, FOXO4, GALNT9, AJM1, YWHAH, NAP1L3, LANCL1, VSNL1, GABRB2, MAPK8IP2, KBTBD11, JPH3, DNAJC6, CLDN9, PREPL, BCL2L2, VWC2, B3GAT1, NCS1, RIT2,
YPEL4, KIF5A, RUNDC3A, FBXO31, SYT11, DMTN, HPCAL1, SV2A, RAB11FIP4, AMIGO1, NDFIP1, FKBP8, SLC60A1, DNAJC5, EIF4A2, RGS7, SCRT1, ILRUN, KCNA1, SV2B, ATP1B2, PRKCG, GRID2, MGLL, RTN3
